# usp46

Organism: Homo sapiens
Source: Harmonizome dataset GeneRIF Biological Term Annotations
Set type: biological term
Association: gene-biological term associations from literature-supported statements describing functions of genes
Measurement: association by literature curation

ubiquitin specific peptidase 46. Modification of cellular proteins by ubiquitin is an essential regulatory mechanism controlled by the coordinated action of multiple ubiquitin-conjugating and deubiquitinating enzymes. USP46 belongs to a large family of cysteine proteases that function as deubiquitinating enzymes (Quesada et al., 2004 [PubMed 14715245]).[supplied by OMIM, Jun 2009] (NCBI Entrez Gene Database, 64854)

Genes (4):
USP1, USP12, USP46, WDR48
